Organism: Mus musculus
Source: Mouse Genome Informatics, Mammalian Phenotype annotations of single-gene genotypes

Genes whose perturbation gives this phenotype (31):
- Adamts3 (ADAM metallopeptidase with thrombospondin type 1 motif 3): Adamts3<tm1.2Itl>/Adamts3<tm1.2Itl> PMID:26446156
- Ces1g (carboxylesterase 1G): Ces1g<tm1Reli>/Ces1g<tm1Reli> PMID:22806626
- Dph1 (diphthamide biosynthesis 1): Dph1<tm2Bhr>/Dph1<tm2Bhr> PMID:14744934
- Efemp1 (epidermal growth factor-containing fibulin-like extracellular matrix protein 1): Efemp1<tm2Lmar>/Efemp1<tm2Lmar> PMID:17872905
- Ercc1 (excision repair cross-complementing rodent repair deficiency, complementation group 1): Ercc1<tm1Dwm>/Ercc1<tm1Dwm> PMID:8275084
- Fbxl4 (F-box and leucine-rich repeat protein 4): Fbxl4<tm1.2Lrsn>/Fbxl4<tm1.2Lrsn> PMID:32525278
- Gimap5 (GTPase, IMAP family member 5): Gimap5<tm1Wlr>/Gimap5<tm1Wlr> PMID:18796632
- Gnmt (glycine N-methyltransferase): Gnmt<tm1Ymac>/Gnmt<tm1Ymac> PMID:17937387
- Ikbkb (inhibitor of kappaB kinase beta): Ikbkb<tm1Mka>/Ikbkb<tm1Mka> PMID:10359587; Ikbkb<tm1Trk>/Ikbkb<tm1Trk> PMID:10229185; Ikbkb<tm1Ver>/Ikbkb<tm1Ver> PMID:10195897
- Il6 (interleukin 6): Il6<tm1Kopf>/Il6<tm1Kopf> PMID:17615358
- Lrp1 (low density lipoprotein receptor-related protein 1): Lrp1<tm3Ajmr>/Lrp1<tm3Ajmr> PMID:16382151
- Nadk2 (NAD kinase 2, mitochondrial): Nadk2<tm1a(EUCOMM)Wtsi>/Nadk2<tm1a(EUCOMM)Wtsi> PMID:28923496
- nmf356: nmf356/nmf356
- Nr1h3 (nuclear receptor subfamily 1, group H, member 3): Nr1h3<tm1Djm>/Nr1h3<tm1Djm> PMID:9630215
- Nr1h4 (nuclear receptor subfamily 1, group H, member 4): Nr1h4<tm1.1Mbj>/Nr1h4<tm1.1Mbj> PMID:23700488
- Ntmt1 (N-terminal Xaa-Pro-Lys N-methyltransferase 1): Ntmt1<tm1(NCOM)Mfgc>/Ntmt1<tm1(NCOM)Mfgc> PMID:25843235
- Pex7 (peroxisomal biogenesis factor 7): Pex7<tm1Nbra>/Pex7<tm1Nbra> PMID:20060764
- Phyh (phytanoyl-CoA hydroxylase): Phyh<tm1Safe>/Phyh<tm1Safe> PMID:19004801
- Proc (protein C): Proc<tm1Fjc>/Proc<tm1Fjc> PMID:9788960
- Rb1cc1 (RB1-inducible coiled-coil 1): Rb1cc1<tm1.2Guan>/Rb1cc1<tm1.2Guan> PMID:17015619
- Rela (Rela proto-oncogene, NFKB subunit): Rela<tm1Bal>/Rela<tm1Bal> PMID:7603567
- Rigi (RNA sensor RIG-I): Rigi<tm1Aki>/Rigi<tm1Aki> PMID:16039576
- Serpinc1 (serine (or cysteine) peptidase inhibitor, clade C (antithrombin), member 1): Serpinc1<tm1Sai>/Serpinc1<tm1Sai> PMID:11018075
- Slc30a10 (solute carrier family 30, member 10): Slc30a10<tm1.1Sommu>/Slc30a10<tm1.1Sommu> PMID:28461334
- Socs1 (suppressor of cytokine signaling 1): Socs1<tm1Wehi>/Socs1<tm1Wehi> PMID:9826711
- Spta1 (spectrin alpha, erythrocytic 1): Spta1<sph-Dem>/Spta1<sph-Dem> PMID:11154235
- Srsf10 (serine and arginine-rich splicing factor 10): Srsf10<tm1Jalm>/Srsf10<tm1Jalm> PMID:19386262
- Tbk1 (TANK-binding kinase 1): Tbk1<tm1Yeh>/Tbk1<tm1Yeh> PMID:10990461
- Tiparp (TCDD-inducible poly(ADP-ribose) polymerase): Tiparp<Gt(ROSA)79Sor>/Tiparp<Gt(ROSA)79Sor> PMID:25975270
- Txnip (thioredoxin interacting protein): Txnip<tm1Jjy>/Txnip<tm1Jjy> PMID:16254043
- Wwox (WW domain-containing oxidoreductase): Wwox<em1Mald>/Wwox<em1Mald> PMID:36828035

Phenotype: liver degeneration
deterioration of the liver due to injury or disease, often accompanied by loss of function
Identifier: MP:0003103
Synonyms: hepatic degeneration
Parent terms: is a abnormal liver morphology
